NMD3
Homo sapiens, Harmonizome dataset Pathway Commons Protein-Protein Interactions

NMD3 ribosome export adaptor. Ribosomes are composed of 60S and 40S subunits that are assembled in the nucleolus and exported to the cytoplasm through nuclear pore complexes in the nuclear envelope. NMD3 is an adaptor for 60S subunit export via the CRM1 (XPO1; MIM 602559) pathway (Trotta et al., 2003 [PubMed 12773398]).[supplied by OMIM, Mar 2008] (NCBI Entrez Gene Database, 51068)

Link: http://www.ncbi.nlm.nih.gov/gene/51068
Set type: interacting protein
Association: protein-protein associations from low-throughput or high-throughput protein-protein interaction data
Measurement: association by data aggregation

Genes (50):
AP3M1, ATP5MK, ATP5PO, BAG5, CHEK1, CSNK2A1, DDX39A, DNAJB1, DSG1, EIF6, EME1, FLNA, FLNC, FXR2, GALK1, GLA, GPHN, HRNR, KRT31, KRT33B, KRT36, KRT8, KRT85, MOG, MRTO4,
MUS81, MYCBP, NPEPPS, NUP155, OAT, OTUD4, PLK1, RAN, SEH1L, SLC25A1, SLC25A13, SLX1B, SLX4, SRPX, STAT1, TERF2, TERF2IP, TIPRL, TUBA1A, UBA1, UBC, VARS1, VCP, XPO1, ZNF622
